# Heca

Organism: Mus musculus
Source: miEAA, NPInter mature

microRNAs (14):
- mmu-miR-25-3p
- mmu-miR-875-3p
- mmu-miR-101b-3p
- mmu-miR-32-5p
- mmu-miR-30c-2-3p
- mmu-miR-363-3p
- mmu-miR-367-3p
- mmu-miR-705
- mmu-miR-295-3p
- mmu-miR-92a-3p
- mmu-miR-101a-3p
- mmu-miR-201-5p
- mmu-miR-92b-3p
- mmu-miR-30c-1-3p
